Organism: Homo sapiens
Source: miEAA, KEGG mature

microRNAs (1434):
hsa-let-7a-2-3p hsa-let-7a-3p hsa-let-7a-5p hsa-let-7b-3p hsa-let-7b-5p hsa-let-7c-3p hsa-let-7c-5p hsa-let-7d-5p hsa-let-7e-5p hsa-let-7f-1-3p hsa-let-7f-2-3p hsa-let-7f-5p hsa-let-7g-3p hsa-let-7g-5p hsa-let-7i-5p hsa-miR-1-3p hsa-miR-100-5p hsa-miR-101-3p hsa-miR-103a-2-5p hsa-miR-103a-3p hsa-miR-103b hsa-miR-105-5p hsa-miR-106a-3p hsa-miR-106a-5p hsa-miR-106b-5p
hsa-miR-107 hsa-miR-10a-3p hsa-miR-10a-5p hsa-miR-10b-5p hsa-miR-1178-3p hsa-miR-1180-5p hsa-miR-1183 hsa-miR-1185-1-3p hsa-miR-1185-2-3p hsa-miR-1185-5p hsa-miR-1193 hsa-miR-1199-3p hsa-miR-1199-5p hsa-miR-1200 hsa-miR-1202 hsa-miR-1207-3p hsa-miR-1207-5p hsa-miR-1208 hsa-miR-122-5p hsa-miR-1224-3p hsa-miR-1225-3p hsa-miR-1226-3p hsa-miR-1227-3p hsa-miR-1227-5p hsa-miR-1228-3p
hsa-miR-1228-5p hsa-miR-1229-3p hsa-miR-1229-5p hsa-miR-122b-3p hsa-miR-1231 hsa-miR-1233-3p hsa-miR-1233-5p hsa-miR-1234-3p hsa-miR-1236-3p hsa-miR-1237-5p hsa-miR-124-3p hsa-miR-124-5p hsa-miR-1244 hsa-miR-1245b-3p hsa-miR-1245b-5p hsa-miR-1246 hsa-miR-1249-3p hsa-miR-1249-5p hsa-miR-1250-3p hsa-miR-1251-3p hsa-miR-1252-3p hsa-miR-1252-5p hsa-miR-1253 hsa-miR-1255a hsa-miR-1255b-2-3p
hsa-miR-1255b-5p hsa-miR-125a-3p hsa-miR-125a-5p hsa-miR-125b-5p hsa-miR-126-3p hsa-miR-126-5p hsa-miR-1261 hsa-miR-1262 hsa-miR-1265 hsa-miR-1266-5p hsa-miR-1267 hsa-miR-1268a hsa-miR-1268b hsa-miR-127-5p hsa-miR-1270 hsa-miR-1271-5p hsa-miR-1273h-5p hsa-miR-1275 hsa-miR-1276 hsa-miR-1277-5p hsa-miR-1278 hsa-miR-1279 hsa-miR-128-1-5p hsa-miR-128-2-5p hsa-miR-128-3p
hsa-miR-1284 hsa-miR-1285-3p hsa-miR-1288-5p hsa-miR-129-5p hsa-miR-1290 hsa-miR-1294 hsa-miR-1295b-5p hsa-miR-1296-5p hsa-miR-1297 hsa-miR-1303 hsa-miR-1304-3p hsa-miR-1304-5p hsa-miR-1305 hsa-miR-1306-5p hsa-miR-1307-3p hsa-miR-130a-3p hsa-miR-130b-3p hsa-miR-130b-5p hsa-miR-132-3p hsa-miR-1321 hsa-miR-1322 hsa-miR-1324 hsa-miR-133a-3p hsa-miR-133a-5p hsa-miR-133b
hsa-miR-134-5p hsa-miR-1343-3p hsa-miR-135a-5p hsa-miR-136-5p hsa-miR-137-3p hsa-miR-138-5p hsa-miR-139-5p hsa-miR-140-3p hsa-miR-140-5p hsa-miR-141-3p hsa-miR-142-3p hsa-miR-142-5p hsa-miR-143-3p hsa-miR-143-5p hsa-miR-144-3p hsa-miR-145-5p hsa-miR-1468-3p hsa-miR-1468-5p hsa-miR-146a-5p hsa-miR-146b-5p hsa-miR-1470 hsa-miR-148a-3p hsa-miR-148a-5p hsa-miR-148b-3p hsa-miR-149-3p
hsa-miR-149-5p hsa-miR-150-5p hsa-miR-151a-3p hsa-miR-151a-5p hsa-miR-151b hsa-miR-152-3p hsa-miR-153-5p hsa-miR-154-3p hsa-miR-155-5p hsa-miR-15a-5p hsa-miR-15b-5p hsa-miR-16-5p hsa-miR-17-3p hsa-miR-17-5p hsa-miR-181a-2-3p hsa-miR-181a-5p hsa-miR-181b-2-3p hsa-miR-181b-3p hsa-miR-181b-5p hsa-miR-181c-5p hsa-miR-181d-5p hsa-miR-182-5p hsa-miR-1827 hsa-miR-183-5p hsa-miR-184
hsa-miR-185-3p hsa-miR-185-5p hsa-miR-186-3p hsa-miR-186-5p hsa-miR-187-3p hsa-miR-188-3p hsa-miR-188-5p hsa-miR-18a-3p hsa-miR-18a-5p hsa-miR-18b-3p hsa-miR-18b-5p hsa-miR-1908-3p hsa-miR-1909-3p hsa-miR-190a-3p hsa-miR-190a-5p hsa-miR-190b-5p hsa-miR-1910-3p hsa-miR-1911-5p hsa-miR-1912-3p hsa-miR-1913 hsa-miR-1914-3p hsa-miR-1915-3p hsa-miR-1915-5p hsa-miR-192-3p hsa-miR-192-5p
hsa-miR-193a-3p hsa-miR-193a-5p hsa-miR-193b-3p hsa-miR-193b-5p hsa-miR-194-5p hsa-miR-195-5p hsa-miR-196a-5p hsa-miR-196b-5p hsa-miR-197-3p hsa-miR-197-5p hsa-miR-1972 hsa-miR-1976 hsa-miR-199a-3p hsa-miR-199a-5p hsa-miR-19a-3p hsa-miR-19a-5p hsa-miR-19b-1-5p hsa-miR-19b-2-5p hsa-miR-19b-3p hsa-miR-200a-3p hsa-miR-200b-3p hsa-miR-200b-5p hsa-miR-200c-3p hsa-miR-200c-5p hsa-miR-202-3p
hsa-miR-202-5p hsa-miR-203a-3p hsa-miR-203b-3p hsa-miR-204-3p hsa-miR-204-5p hsa-miR-205-3p hsa-miR-205-5p hsa-miR-2052 hsa-miR-2054 hsa-miR-206 hsa-miR-208a-3p hsa-miR-208b-3p hsa-miR-20a-3p hsa-miR-20a-5p hsa-miR-20b-3p hsa-miR-20b-5p hsa-miR-21-3p hsa-miR-21-5p hsa-miR-211-3p hsa-miR-211-5p hsa-miR-2110 hsa-miR-2113 hsa-miR-2114-3p hsa-miR-2115-5p hsa-miR-2117
hsa-miR-214-3p hsa-miR-215-3p hsa-miR-215-5p hsa-miR-216a-5p hsa-miR-216b-5p hsa-miR-217-5p hsa-miR-218-1-3p hsa-miR-218-5p hsa-miR-219b-3p hsa-miR-22-3p hsa-miR-221-3p hsa-miR-221-5p hsa-miR-222-3p hsa-miR-223-3p hsa-miR-223-5p hsa-miR-224-3p hsa-miR-224-5p hsa-miR-2276-3p hsa-miR-2276-5p hsa-miR-2277-3p hsa-miR-2278 hsa-miR-2392 hsa-miR-23a-3p hsa-miR-23a-5p hsa-miR-23b-3p
hsa-miR-23b-5p hsa-miR-24-3p hsa-miR-2467-3p hsa-miR-2467-5p hsa-miR-25-3p hsa-miR-25-5p hsa-miR-2681-5p hsa-miR-2682-3p hsa-miR-2682-5p hsa-miR-26a-1-3p hsa-miR-26a-5p hsa-miR-26b-5p hsa-miR-27a-3p hsa-miR-27a-5p hsa-miR-27b-3p hsa-miR-28-5p hsa-miR-2861 hsa-miR-296-3p hsa-miR-296-5p hsa-miR-297 hsa-miR-298 hsa-miR-29a-3p hsa-miR-29a-5p hsa-miR-29b-1-5p hsa-miR-29b-3p
hsa-miR-29c-3p hsa-miR-300 hsa-miR-301a-3p hsa-miR-301b-3p hsa-miR-302a-3p hsa-miR-302a-5p hsa-miR-302b-3p hsa-miR-302b-5p hsa-miR-302c-3p hsa-miR-302c-5p hsa-miR-302d-3p hsa-miR-302d-5p hsa-miR-3064-3p hsa-miR-3074-5p hsa-miR-30a-3p hsa-miR-30a-5p hsa-miR-30b-3p hsa-miR-30b-5p hsa-miR-30c-1-3p hsa-miR-30c-2-3p hsa-miR-30c-5p hsa-miR-30d-3p hsa-miR-30d-5p hsa-miR-30e-3p hsa-miR-30e-5p
hsa-miR-31-3p hsa-miR-31-5p hsa-miR-3115 hsa-miR-3117-5p hsa-miR-3122 hsa-miR-3123 hsa-miR-3124-3p hsa-miR-3125 hsa-miR-3126-5p hsa-miR-3127-3p hsa-miR-3128 hsa-miR-3130-5p hsa-miR-3132 hsa-miR-3133 hsa-miR-3134 hsa-miR-3135b hsa-miR-3136-5p hsa-miR-3137 hsa-miR-3140-5p hsa-miR-3142 hsa-miR-3143 hsa-miR-3145-5p hsa-miR-3148 hsa-miR-3150a-3p hsa-miR-3150b-3p
hsa-miR-3152-3p hsa-miR-3152-5p hsa-miR-3154 hsa-miR-3156-3p hsa-miR-3157-3p hsa-miR-3157-5p hsa-miR-3160-3p hsa-miR-3160-5p hsa-miR-3161 hsa-miR-3162-3p hsa-miR-3162-5p hsa-miR-3163 hsa-miR-3164 hsa-miR-3167 hsa-miR-3170 hsa-miR-3175 hsa-miR-3178 hsa-miR-3179 hsa-miR-3180 hsa-miR-3180-3p hsa-miR-3182 hsa-miR-3183 hsa-miR-3184-5p hsa-miR-3185 hsa-miR-3187-3p
hsa-miR-3187-5p hsa-miR-3188 hsa-miR-3189-5p hsa-miR-3190-3p hsa-miR-3190-5p hsa-miR-3191-5p hsa-miR-3192-3p hsa-miR-3192-5p hsa-miR-3194-5p hsa-miR-3196 hsa-miR-3199 hsa-miR-32-5p hsa-miR-3202 hsa-miR-320a-3p hsa-miR-320b hsa-miR-320c hsa-miR-324-3p hsa-miR-324-5p hsa-miR-326 hsa-miR-328-5p hsa-miR-329-3p hsa-miR-330-3p hsa-miR-330-5p hsa-miR-331-3p hsa-miR-331-5p
hsa-miR-335-3p hsa-miR-335-5p hsa-miR-337-3p hsa-miR-338-5p hsa-miR-339-3p hsa-miR-339-5p hsa-miR-33a-3p hsa-miR-33a-5p hsa-miR-33b-5p hsa-miR-340-5p hsa-miR-342-3p hsa-miR-342-5p hsa-miR-346 hsa-miR-34a-5p hsa-miR-34b-3p hsa-miR-34b-5p hsa-miR-34c-5p hsa-miR-3529-3p hsa-miR-3605-5p hsa-miR-3606-3p hsa-miR-3606-5p hsa-miR-3609 hsa-miR-361-3p hsa-miR-361-5p hsa-miR-3612
hsa-miR-3613-3p hsa-miR-3614-3p hsa-miR-3614-5p hsa-miR-3616-3p hsa-miR-3616-5p hsa-miR-3617-5p hsa-miR-362-3p hsa-miR-362-5p hsa-miR-3620-3p hsa-miR-3622a-3p hsa-miR-3622b-3p hsa-miR-3622b-5p hsa-miR-363-3p hsa-miR-3646 hsa-miR-3650 hsa-miR-3652 hsa-miR-3658 hsa-miR-3659 hsa-miR-365a-3p hsa-miR-365a-5p hsa-miR-365b-3p hsa-miR-365b-5p hsa-miR-3662 hsa-miR-3665 hsa-miR-3666
hsa-miR-3667-3p hsa-miR-3667-5p hsa-miR-367-3p hsa-miR-367-5p hsa-miR-3670 hsa-miR-3672 hsa-miR-3674 hsa-miR-3678-3p hsa-miR-3678-5p hsa-miR-3679-5p hsa-miR-3680-3p hsa-miR-3680-5p hsa-miR-3681-5p hsa-miR-3682-5p hsa-miR-3685 hsa-miR-3686 hsa-miR-3688-3p hsa-miR-3689a-3p hsa-miR-3689b-3p hsa-miR-3689c hsa-miR-369-3p hsa-miR-3690 hsa-miR-3691-3p hsa-miR-3691-5p hsa-miR-3692-3p
hsa-miR-3714 hsa-miR-371a-5p hsa-miR-371b-3p hsa-miR-371b-5p hsa-miR-372-5p hsa-miR-373-3p hsa-miR-373-5p hsa-miR-374a-3p hsa-miR-374a-5p hsa-miR-374b-3p hsa-miR-374b-5p hsa-miR-374c-5p hsa-miR-375-3p hsa-miR-376a-3p hsa-miR-376b-3p hsa-miR-376c-3p hsa-miR-377-3p hsa-miR-377-5p hsa-miR-378a-3p hsa-miR-378a-5p hsa-miR-378b hsa-miR-378c hsa-miR-378d hsa-miR-378e hsa-miR-378f
hsa-miR-378g hsa-miR-378h hsa-miR-378i hsa-miR-379-3p hsa-miR-381-3p hsa-miR-382-3p hsa-miR-382-5p hsa-miR-383-3p hsa-miR-383-5p hsa-miR-384 hsa-miR-3913-5p hsa-miR-3915 hsa-miR-3916 hsa-miR-3918 hsa-miR-3919 hsa-miR-3920 hsa-miR-3922-5p hsa-miR-3924 hsa-miR-3925-5p hsa-miR-3926 hsa-miR-3927-3p hsa-miR-3927-5p hsa-miR-3928-3p hsa-miR-3929 hsa-miR-3934-3p
hsa-miR-3934-5p hsa-miR-3936 hsa-miR-3941 hsa-miR-3972 hsa-miR-3975 hsa-miR-3976 hsa-miR-3977 hsa-miR-3978 hsa-miR-409-3p hsa-miR-410-3p hsa-miR-412-3p hsa-miR-421 hsa-miR-422a hsa-miR-423-3p hsa-miR-423-5p hsa-miR-424-5p hsa-miR-425-3p hsa-miR-425-5p hsa-miR-4252 hsa-miR-4253 hsa-miR-4254 hsa-miR-4257 hsa-miR-4260 hsa-miR-4261 hsa-miR-4266
hsa-miR-4268 hsa-miR-4269 hsa-miR-4270 hsa-miR-4271 hsa-miR-4272 hsa-miR-4277 hsa-miR-4279 hsa-miR-4280 hsa-miR-4281 hsa-miR-4282 hsa-miR-4284 hsa-miR-4286 hsa-miR-4287 hsa-miR-4288 hsa-miR-429 hsa-miR-4291 hsa-miR-4292 hsa-miR-4294 hsa-miR-4295 hsa-miR-4297 hsa-miR-4300 hsa-miR-4301 hsa-miR-4304 hsa-miR-4306 hsa-miR-4307
hsa-miR-4310 hsa-miR-4311 hsa-miR-4314 hsa-miR-4316 hsa-miR-4317 hsa-miR-432-3p hsa-miR-432-5p hsa-miR-4320 hsa-miR-4324 hsa-miR-4325 hsa-miR-4328 hsa-miR-433-3p hsa-miR-4420 hsa-miR-4423-5p hsa-miR-4424 hsa-miR-4426 hsa-miR-4428 hsa-miR-4430 hsa-miR-4433a-3p hsa-miR-4433b-3p hsa-miR-4434 hsa-miR-4436a hsa-miR-4438 hsa-miR-4439 hsa-miR-4441
hsa-miR-4446-3p hsa-miR-4448 hsa-miR-4452 hsa-miR-4453 hsa-miR-4454 hsa-miR-4455 hsa-miR-4456 hsa-miR-4458 hsa-miR-4463 hsa-miR-4465 hsa-miR-4467 hsa-miR-4468 hsa-miR-4469 hsa-miR-4470 hsa-miR-4473 hsa-miR-4476 hsa-miR-4477a hsa-miR-4478 hsa-miR-448 hsa-miR-4480 hsa-miR-4482-3p hsa-miR-4482-5p hsa-miR-4486 hsa-miR-4488 hsa-miR-4490
hsa-miR-4492 hsa-miR-4498 hsa-miR-449a hsa-miR-449b-3p hsa-miR-449b-5p hsa-miR-449c-5p hsa-miR-4500 hsa-miR-4504 hsa-miR-450a-1-3p hsa-miR-450a-2-3p hsa-miR-450a-5p hsa-miR-450b-5p hsa-miR-4510 hsa-miR-4512 hsa-miR-4514 hsa-miR-4516 hsa-miR-4517 hsa-miR-4518 hsa-miR-4519 hsa-miR-451a hsa-miR-451b hsa-miR-452-5p hsa-miR-4520-2-3p hsa-miR-4520-3p hsa-miR-4524a-3p
hsa-miR-4524a-5p hsa-miR-4524b-3p hsa-miR-4524b-5p hsa-miR-4525 hsa-miR-4528 hsa-miR-4529-5p hsa-miR-4530 hsa-miR-4531 hsa-miR-4534 hsa-miR-4537 hsa-miR-4538 hsa-miR-454-3p hsa-miR-454-5p hsa-miR-455-3p hsa-miR-455-5p hsa-miR-4632-3p hsa-miR-4635 hsa-miR-4636 hsa-miR-4638-3p hsa-miR-4638-5p hsa-miR-4639-3p hsa-miR-4639-5p hsa-miR-4640-5p hsa-miR-4643 hsa-miR-4644
hsa-miR-4646-5p hsa-miR-4647 hsa-miR-4649-3p hsa-miR-4649-5p hsa-miR-4650-5p hsa-miR-4651 hsa-miR-4659a-3p hsa-miR-4659b-3p hsa-miR-466 hsa-miR-4660 hsa-miR-4662a-3p hsa-miR-4662a-5p hsa-miR-4662b hsa-miR-4663 hsa-miR-4664-5p hsa-miR-4665-5p hsa-miR-4666a-3p hsa-miR-4666b hsa-miR-4667-3p hsa-miR-4668-3p hsa-miR-4668-5p hsa-miR-4671-3p hsa-miR-4671-5p hsa-miR-4672 hsa-miR-4675
hsa-miR-4676-5p hsa-miR-4678 hsa-miR-4680-3p hsa-miR-4680-5p hsa-miR-4681 hsa-miR-4682 hsa-miR-4683 hsa-miR-4685-3p hsa-miR-4685-5p hsa-miR-4686 hsa-miR-4687-3p hsa-miR-4688 hsa-miR-4689 hsa-miR-4690-3p hsa-miR-4691-3p hsa-miR-4691-5p hsa-miR-4692 hsa-miR-4693-3p hsa-miR-4693-5p hsa-miR-4694-3p hsa-miR-4695-3p hsa-miR-4695-5p hsa-miR-4696 hsa-miR-4697-3p hsa-miR-4697-5p
hsa-miR-4698 hsa-miR-4699-3p hsa-miR-4700-3p hsa-miR-4701-3p hsa-miR-4703-3p hsa-miR-4704-3p hsa-miR-4704-5p hsa-miR-4705 hsa-miR-4707-5p hsa-miR-4708-5p hsa-miR-4709-3p hsa-miR-4710 hsa-miR-4711-3p hsa-miR-4711-5p hsa-miR-4712-3p hsa-miR-4714-3p hsa-miR-4715-3p hsa-miR-4716-3p hsa-miR-4717-3p hsa-miR-4717-5p hsa-miR-4719 hsa-miR-4720-3p hsa-miR-4720-5p hsa-miR-4721 hsa-miR-4722-3p
hsa-miR-4722-5p hsa-miR-4723-3p hsa-miR-4723-5p hsa-miR-4724-5p hsa-miR-4725-3p hsa-miR-4725-5p hsa-miR-4726-5p hsa-miR-4728-5p hsa-miR-4729 hsa-miR-4731-3p hsa-miR-4731-5p hsa-miR-4733-3p hsa-miR-4735-3p hsa-miR-4735-5p hsa-miR-4736 hsa-miR-4738-3p hsa-miR-4739 hsa-miR-4740-3p hsa-miR-4741 hsa-miR-4742-3p hsa-miR-4742-5p hsa-miR-4743-5p hsa-miR-4744 hsa-miR-4746-3p hsa-miR-4750-3p
hsa-miR-4751 hsa-miR-4753-3p hsa-miR-4753-5p hsa-miR-4755-3p hsa-miR-4755-5p hsa-miR-4756-5p hsa-miR-4757-3p hsa-miR-4757-5p hsa-miR-4758-3p hsa-miR-4760-3p hsa-miR-4761-3p hsa-miR-4761-5p hsa-miR-4762-3p hsa-miR-4762-5p hsa-miR-4763-3p hsa-miR-4766-5p hsa-miR-4768-3p hsa-miR-4768-5p hsa-miR-4770 hsa-miR-4772-3p hsa-miR-4773 hsa-miR-4774-3p hsa-miR-4774-5p hsa-miR-4775 hsa-miR-4776-3p
hsa-miR-4777-3p hsa-miR-4777-5p hsa-miR-4778-5p hsa-miR-4779 hsa-miR-4781-3p hsa-miR-4783-5p hsa-miR-4784 hsa-miR-4786-5p hsa-miR-4789-3p hsa-miR-4789-5p hsa-miR-4793-3p hsa-miR-4793-5p hsa-miR-4795-3p hsa-miR-4795-5p hsa-miR-4796-3p hsa-miR-4796-5p hsa-miR-4797-5p hsa-miR-4798-3p hsa-miR-4799-3p hsa-miR-4799-5p hsa-miR-4801 hsa-miR-4802-3p hsa-miR-4803 hsa-miR-4804-3p hsa-miR-483-3p
hsa-miR-483-5p hsa-miR-484 hsa-miR-485-5p hsa-miR-486-3p hsa-miR-486-5p hsa-miR-487a-3p hsa-miR-487b-3p hsa-miR-488-5p hsa-miR-489-3p hsa-miR-490-3p hsa-miR-490-5p hsa-miR-493-3p hsa-miR-493-5p hsa-miR-494-3p hsa-miR-495-3p hsa-miR-495-5p hsa-miR-496 hsa-miR-497-3p hsa-miR-497-5p hsa-miR-498-5p hsa-miR-499a-3p hsa-miR-499a-5p hsa-miR-499b-3p hsa-miR-5000-3p hsa-miR-5000-5p
hsa-miR-5001-5p hsa-miR-5002-5p hsa-miR-5003-5p hsa-miR-5006-3p hsa-miR-5006-5p hsa-miR-5007-5p hsa-miR-5009-3p hsa-miR-500a-3p hsa-miR-500a-5p hsa-miR-500b-5p hsa-miR-501-5p hsa-miR-5010-3p hsa-miR-5010-5p hsa-miR-5011-5p hsa-miR-502-5p hsa-miR-503-3p hsa-miR-503-5p hsa-miR-504-3p hsa-miR-504-5p hsa-miR-507 hsa-miR-508-3p hsa-miR-508-5p hsa-miR-5093 hsa-miR-510-5p hsa-miR-511-3p
hsa-miR-512-3p hsa-miR-513a-3p hsa-miR-513a-5p hsa-miR-513b-5p hsa-miR-513c-3p hsa-miR-514a-3p hsa-miR-514a-5p hsa-miR-514b-3p hsa-miR-515-5p hsa-miR-516a-3p hsa-miR-516b-3p hsa-miR-5187-5p hsa-miR-5189-3p hsa-miR-5189-5p hsa-miR-518a-5p hsa-miR-518c-5p hsa-miR-518d-5p hsa-miR-518e-5p hsa-miR-518f-5p hsa-miR-5190 hsa-miR-5192 hsa-miR-5194 hsa-miR-5196-3p hsa-miR-5197-3p hsa-miR-519a-3p
hsa-miR-519a-5p hsa-miR-519b-3p hsa-miR-519b-5p hsa-miR-519c-3p hsa-miR-519c-5p hsa-miR-519d-3p hsa-miR-519e-5p hsa-miR-520c-5p hsa-miR-520d-5p hsa-miR-520e-3p hsa-miR-520f-3p hsa-miR-520f-5p hsa-miR-520g-3p hsa-miR-520g-5p hsa-miR-520h hsa-miR-522-3p hsa-miR-522-5p hsa-miR-523-5p hsa-miR-524-5p hsa-miR-526a-5p hsa-miR-526b-3p hsa-miR-526b-5p hsa-miR-527 hsa-miR-532-3p hsa-miR-532-5p
hsa-miR-539-5p hsa-miR-541-3p hsa-miR-542-3p hsa-miR-543 hsa-miR-544b hsa-miR-545-3p hsa-miR-548a-3p hsa-miR-548aa hsa-miR-548ac hsa-miR-548ae-3p hsa-miR-548ag hsa-miR-548ah-3p hsa-miR-548ah-5p hsa-miR-548ai hsa-miR-548aj-3p hsa-miR-548aj-5p hsa-miR-548am-3p hsa-miR-548an hsa-miR-548ap-3p hsa-miR-548aq-3p hsa-miR-548ar-3p hsa-miR-548as-3p hsa-miR-548at-5p hsa-miR-548au-3p hsa-miR-548aw
hsa-miR-548az-3p hsa-miR-548az-5p hsa-miR-548b-3p hsa-miR-548ba hsa-miR-548bb-3p hsa-miR-548c-3p hsa-miR-548d-3p hsa-miR-548e-3p hsa-miR-548e-5p hsa-miR-548f-3p hsa-miR-548f-5p hsa-miR-548g-5p hsa-miR-548h-3p hsa-miR-548j-3p hsa-miR-548l hsa-miR-548n hsa-miR-548s hsa-miR-548t-3p hsa-miR-548t-5p hsa-miR-548u hsa-miR-548x-3p hsa-miR-548x-5p hsa-miR-548z hsa-miR-549a-3p hsa-miR-550a-3p
hsa-miR-550b-2-5p hsa-miR-552-3p hsa-miR-552-5p hsa-miR-556-5p hsa-miR-557 hsa-miR-5571-3p hsa-miR-5571-5p hsa-miR-5572 hsa-miR-558 hsa-miR-5580-3p hsa-miR-5581-5p hsa-miR-5582-3p hsa-miR-5582-5p hsa-miR-5583-3p hsa-miR-5585-3p hsa-miR-5586-3p hsa-miR-5587-3p hsa-miR-5588-5p hsa-miR-5589-3p hsa-miR-5589-5p hsa-miR-5590-3p hsa-miR-5590-5p hsa-miR-5591-3p hsa-miR-5591-5p hsa-miR-561-3p
hsa-miR-561-5p hsa-miR-564 hsa-miR-567 hsa-miR-5680 hsa-miR-5682 hsa-miR-5683 hsa-miR-5685 hsa-miR-5688 hsa-miR-569 hsa-miR-5692a hsa-miR-5692b hsa-miR-5692c hsa-miR-5693 hsa-miR-5696 hsa-miR-5698 hsa-miR-5699-5p hsa-miR-570-3p hsa-miR-570-5p hsa-miR-5700 hsa-miR-5703 hsa-miR-571 hsa-miR-573 hsa-miR-574-5p hsa-miR-575 hsa-miR-577
hsa-miR-578 hsa-miR-579-3p hsa-miR-580-3p hsa-miR-582-5p hsa-miR-583 hsa-miR-584-5p hsa-miR-585-3p hsa-miR-585-5p hsa-miR-586 hsa-miR-589-3p hsa-miR-589-5p hsa-miR-590-3p hsa-miR-591 hsa-miR-592 hsa-miR-595 hsa-miR-596 hsa-miR-597-5p hsa-miR-598-3p hsa-miR-599 hsa-miR-603 hsa-miR-605-3p hsa-miR-605-5p hsa-miR-6069 hsa-miR-607 hsa-miR-6072
hsa-miR-6073 hsa-miR-6074 hsa-miR-6077 hsa-miR-6079 hsa-miR-608 hsa-miR-6081 hsa-miR-6085 hsa-miR-6086 hsa-miR-6088 hsa-miR-6089 hsa-miR-6090 hsa-miR-610 hsa-miR-612 hsa-miR-6124 hsa-miR-6126 hsa-miR-6127 hsa-miR-6129 hsa-miR-613 hsa-miR-6130 hsa-miR-6133 hsa-miR-6134 hsa-miR-615-3p hsa-miR-616-5p hsa-miR-619-3p hsa-miR-619-5p
hsa-miR-620 hsa-miR-622 hsa-miR-623 hsa-miR-624-3p hsa-miR-625-3p hsa-miR-625-5p hsa-miR-629-3p hsa-miR-632 hsa-miR-633 hsa-miR-634 hsa-miR-637 hsa-miR-640 hsa-miR-641 hsa-miR-642a-3p hsa-miR-642a-5p hsa-miR-642b-3p hsa-miR-642b-5p hsa-miR-643 hsa-miR-646 hsa-miR-648 hsa-miR-6499-3p hsa-miR-650 hsa-miR-6500-3p hsa-miR-6501-3p hsa-miR-6501-5p
hsa-miR-6502-3p hsa-miR-6503-3p hsa-miR-6504-3p hsa-miR-6505-5p hsa-miR-6506-5p hsa-miR-6508-3p hsa-miR-6508-5p hsa-miR-6509-3p hsa-miR-6509-5p hsa-miR-651-3p hsa-miR-6511a-3p hsa-miR-6511a-5p hsa-miR-6511b-3p hsa-miR-6512-3p hsa-miR-6513-5p hsa-miR-6515-3p hsa-miR-6516-3p hsa-miR-6516-5p hsa-miR-652-3p hsa-miR-653-5p hsa-miR-654-3p hsa-miR-654-5p hsa-miR-655-3p hsa-miR-655-5p hsa-miR-656-3p
hsa-miR-658 hsa-miR-659-5p hsa-miR-660-3p hsa-miR-660-5p hsa-miR-661 hsa-miR-663a hsa-miR-664a-3p hsa-miR-664b-3p hsa-miR-665 hsa-miR-668-3p hsa-miR-671-5p hsa-miR-6715b-5p hsa-miR-6716-5p hsa-miR-6717-5p hsa-miR-6720-5p hsa-miR-6721-5p hsa-miR-6722-3p hsa-miR-6726-3p hsa-miR-6726-5p hsa-miR-6727-3p hsa-miR-6728-3p hsa-miR-6728-5p hsa-miR-6729-3p hsa-miR-6729-5p hsa-miR-6731-5p
hsa-miR-6732-3p hsa-miR-6732-5p hsa-miR-6733-3p hsa-miR-6734-3p hsa-miR-6734-5p hsa-miR-6735-3p hsa-miR-6736-3p hsa-miR-6736-5p hsa-miR-6737-5p hsa-miR-6738-5p hsa-miR-6740-3p hsa-miR-6740-5p hsa-miR-6741-3p hsa-miR-6742-3p hsa-miR-6743-5p hsa-miR-6744-3p hsa-miR-6746-5p hsa-miR-6747-3p hsa-miR-6747-5p hsa-miR-6749-3p hsa-miR-6751-3p hsa-miR-6752-3p hsa-miR-6752-5p hsa-miR-6754-3p hsa-miR-6754-5p
hsa-miR-6755-3p hsa-miR-6756-3p hsa-miR-6756-5p hsa-miR-6757-3p hsa-miR-6758-3p hsa-miR-6758-5p hsa-miR-6759-3p hsa-miR-676-5p hsa-miR-6760-3p hsa-miR-6760-5p hsa-miR-6762-5p hsa-miR-6763-3p hsa-miR-6763-5p hsa-miR-6764-3p hsa-miR-6764-5p hsa-miR-6765-3p hsa-miR-6765-5p hsa-miR-6766-5p hsa-miR-6768-3p hsa-miR-6769a-3p hsa-miR-6769a-5p hsa-miR-6769b-3p hsa-miR-6769b-5p hsa-miR-6770-3p hsa-miR-6770-5p
hsa-miR-6771-5p hsa-miR-6772-3p hsa-miR-6772-5p hsa-miR-6773-3p hsa-miR-6776-5p hsa-miR-6777-3p hsa-miR-6778-3p hsa-miR-6778-5p hsa-miR-6779-5p hsa-miR-6780a-3p hsa-miR-6780a-5p hsa-miR-6780b-5p hsa-miR-6781-3p hsa-miR-6781-5p hsa-miR-6782-5p hsa-miR-6783-3p hsa-miR-6785-5p hsa-miR-6786-3p hsa-miR-6786-5p hsa-miR-6787-3p hsa-miR-6788-5p hsa-miR-6789-3p hsa-miR-6789-5p hsa-miR-6790-3p hsa-miR-6791-3p
hsa-miR-6791-5p hsa-miR-6792-3p hsa-miR-6792-5p hsa-miR-6793-3p hsa-miR-6794-5p hsa-miR-6795-5p hsa-miR-6797-5p hsa-miR-6798-5p hsa-miR-6799-5p hsa-miR-6800-3p hsa-miR-6807-5p hsa-miR-6808-3p hsa-miR-6808-5p hsa-miR-6809-3p hsa-miR-6810-5p hsa-miR-6812-5p hsa-miR-6813-5p hsa-miR-6814-5p hsa-miR-6816-3p hsa-miR-6816-5p hsa-miR-6817-3p hsa-miR-6818-3p hsa-miR-6818-5p hsa-miR-6819-5p hsa-miR-6820-3p
hsa-miR-6820-5p hsa-miR-6821-3p hsa-miR-6823-3p hsa-miR-6824-3p hsa-miR-6825-5p hsa-miR-6826-5p hsa-miR-6827-5p hsa-miR-6829-3p hsa-miR-6830-5p hsa-miR-6831-3p hsa-miR-6831-5p hsa-miR-6832-3p hsa-miR-6833-3p hsa-miR-6833-5p hsa-miR-6836-3p hsa-miR-6837-3p hsa-miR-6837-5p hsa-miR-6838-5p hsa-miR-6840-3p hsa-miR-6841-3p hsa-miR-6842-5p hsa-miR-6845-3p hsa-miR-6845-5p hsa-miR-6846-3p hsa-miR-6846-5p
hsa-miR-6847-5p hsa-miR-6848-5p hsa-miR-6849-3p hsa-miR-6849-5p hsa-miR-6851-3p hsa-miR-6852-5p hsa-miR-6853-5p hsa-miR-6855-5p hsa-miR-6856-3p hsa-miR-6856-5p hsa-miR-6857-5p hsa-miR-6858-3p hsa-miR-6858-5p hsa-miR-6859-3p hsa-miR-6859-5p hsa-miR-6860 hsa-miR-6861-5p hsa-miR-6862-5p hsa-miR-6864-3p hsa-miR-6864-5p hsa-miR-6865-3p hsa-miR-6866-3p hsa-miR-6866-5p hsa-miR-6867-3p hsa-miR-6867-5p
hsa-miR-6868-5p hsa-miR-6869-5p hsa-miR-6870-3p hsa-miR-6870-5p hsa-miR-6871-3p hsa-miR-6871-5p hsa-miR-6873-3p hsa-miR-6873-5p hsa-miR-6875-3p hsa-miR-6875-5p hsa-miR-6876-5p hsa-miR-6877-5p hsa-miR-6878-5p hsa-miR-6879-3p hsa-miR-6881-3p hsa-miR-6881-5p hsa-miR-6882-5p hsa-miR-6883-3p hsa-miR-6883-5p hsa-miR-6884-5p hsa-miR-6885-3p hsa-miR-6885-5p hsa-miR-6887-5p hsa-miR-6888-5p hsa-miR-6890-5p
hsa-miR-6891-3p hsa-miR-6892-3p hsa-miR-6893-5p hsa-miR-6894-5p hsa-miR-7-1-3p hsa-miR-7-5p hsa-miR-708-3p hsa-miR-708-5p hsa-miR-7106-5p hsa-miR-7107-5p hsa-miR-7109-3p hsa-miR-7109-5p hsa-miR-7110-3p hsa-miR-7110-5p hsa-miR-7111-3p hsa-miR-7111-5p hsa-miR-7112-3p hsa-miR-7113-3p hsa-miR-7114-3p hsa-miR-7114-5p hsa-miR-7150 hsa-miR-7152-5p hsa-miR-7154-3p hsa-miR-7154-5p hsa-miR-7157-5p
hsa-miR-7158-3p hsa-miR-7159-3p hsa-miR-7160-5p hsa-miR-7161-3p hsa-miR-7161-5p hsa-miR-7162-3p hsa-miR-7162-5p hsa-miR-744-3p hsa-miR-744-5p hsa-miR-7515 hsa-miR-758-3p hsa-miR-759 hsa-miR-762 hsa-miR-764 hsa-miR-765 hsa-miR-766-3p hsa-miR-766-5p hsa-miR-767-5p hsa-miR-769-5p hsa-miR-7703 hsa-miR-7843-3p hsa-miR-7845-5p hsa-miR-7848-3p hsa-miR-7850-5p hsa-miR-7851-3p
hsa-miR-7854-3p hsa-miR-7855-5p hsa-miR-7856-5p hsa-miR-7973 hsa-miR-7975 hsa-miR-7977 hsa-miR-8052 hsa-miR-8053 hsa-miR-8055 hsa-miR-8056 hsa-miR-8060 hsa-miR-8064 hsa-miR-8065 hsa-miR-8067 hsa-miR-8068 hsa-miR-8073 hsa-miR-8077 hsa-miR-8082 hsa-miR-8084 hsa-miR-8085 hsa-miR-8485 hsa-miR-873-3p hsa-miR-873-5p hsa-miR-875-3p hsa-miR-875-5p
hsa-miR-876-5p hsa-miR-877-3p hsa-miR-877-5p hsa-miR-887-3p hsa-miR-887-5p hsa-miR-888-5p hsa-miR-890 hsa-miR-891a-3p hsa-miR-891a-5p hsa-miR-891b hsa-miR-892b hsa-miR-9-3p hsa-miR-9-5p hsa-miR-920 hsa-miR-922 hsa-miR-924 hsa-miR-92a-2-5p hsa-miR-92a-3p hsa-miR-92b-3p hsa-miR-92b-5p hsa-miR-93-5p hsa-miR-935 hsa-miR-939-3p hsa-miR-940 hsa-miR-942-5p
hsa-miR-943 hsa-miR-944 hsa-miR-95-5p hsa-miR-9500 hsa-miR-96-5p hsa-miR-98-3p hsa-miR-98-5p hsa-miR-99a-5p hsa-miR-99b-3p

microRNA set: C-type lectin receptor signaling pathway
